# hsa-miR-324-5p

Organism: Homo sapiens
Source: ENCORI (starBase), predicted sites supported by Argonaute CLIP-seq

Targets (835):
NCS1, BRD4, KIF13B, SLC17A9, BMPR2, GNAQ, HNRNPH1, QSER1, GALK1, TCF3, FOXO1, CACUL1, POFUT1, BBX, SDHD, PVR, SYVN1, JPT2, IGF1R, SGO1, CMTM4, BSN, AASDHPPT, PLPP1, C1orf52,
TXNIP, VDAC3, STX16, LIMCH1, BNIP3, GLRX5, AC069544.1, ACSL3, PEDS1-UBE2V1, PAQR4, MEGF9, DNMBP, KCNC3, PDE12, HNRNPA2B1, KIAA0040, C1orf21, PPP2R5E, CERK, GON4L, SUDS3, CCNT1, DCUN1D4, SH3BP5, RACGAP1,
NIPBL, AMOTL1, RAB11FIP3, FLNA, OAZ2, UBE2D3, EEF1A2, MMGT1, SNPH, ICE1, ARPP19, TIRAP, FAM107B, ST3GAL1, IGF2BP1, SERTAD2, EGR2, TNRC6A, PPHLN1, GAA, PTEN, MLLT3, CPOX, BTBD2, CHLSN,
ADSS2, APTX, NEBL, CDC42EP2, AMDHD2, SRGAP1, NRGN, TMEM101, TMEM63B, TXNRD1, WBP2, F11R, PLEKHG5, YAP1, CHMP4C, C6orf89, DPY19L1, ARHGEF12, MLEC, ENSA, CHMP7, RAB40B, ARFGEF2, LSM4, GPRC5B,
SMPD1, THRB, EIF3E, ARHGDIA, ARHGAP5, DENND5A, LCOR, TAF11, METAP2, PPP1R3D, NANP, NDEL1, ILF3, KPNB1, PCMTD1, ACAD9, SH3BP5L, PHACTR2, GGA3, PANK3, HILPDA, E2F7, MED29, RAB31, NLE1,
RAB3GAP1, UBXN2B, AKAP13, APPL1, BCL2L11, KCNH8, ABI2, AHNAK2, EHD1, CHIC1, TRIM23, IP6K2, CAMKV, ARFGAP3, ASB13, APEH, IQGAP3, CAAP1, CBL, KLHDC10, ZNF697, KCTD2, TPM3, ZKSCAN1, CDV3,
AGL, YWHAQ, AP5M1, SOS1, SEPTIN3, PRKCI, CDC25B, SREBF2, LMBR1, NDST1, PABIR2, NFIX, ARF3, SCAMP3, GLE1, SBNO1, R3HDM1, FZD4, DDX17, PARD6B, MAPKAPK2, FMNL2, NR4A1, ZNF146, COA4,
SELENOI, TGOLN2, SF3B2, ABHD17C, SASH1, MNT, APP, STK40, MBNL3, WDR82, YIPF6, BPNT2, CLCN3, DEF8, C6orf62, RNF150, UBE2I, HSP90B1, RYK, SMG5, SOCS4, HSPG2, CNNM3, WASF2, VMA21,
YPEL1, VGLL4, PLEKHA2, TBP, ARID5B, ADAM23, DYNLL2, PKD2, CD164, DNAJC11, GPR176, FAM53B, MAP2, UBE2L3, UBQLN4, RAB3B, KLHL21, GRINA, PPTC7, LRIG1, YPEL5, RNF44, SYNE3, PPIL2, SEC61A1,
TMEM167A, MAF1, SOBP, MKLN1, ERMP1, DNAJC7, SLC46A1, MSX2, SUN2, GPM6B, LGALSL, CCL7, IL2RB, REEP4, SUMO3, TICRR, AP000944.5, BACH2, PPM1B, RPA2, AGO1, IPO9, HOXB9, PSMD4, BCL9,
TAGLN2, AMER1, TNFAIP2, PSME3, ZCCHC14, TGIF1, ZSCAN25, HMGB3, MSH6, PDPR, GIGYF2, GPAT4, GABRB2, PITPNA, SCAMP4, ARAP2, BAZ2A, CTDNEP1, NCLN, FBXW2, DAP, CASZ1, HRK, SIRPA, POM121,
NIPAL3, ZNF532, POLR2C, SLC25A32, MXD1, VPS37C, RSRC2, SEC24C, EIF4EBP2, VAMP2, ARF6, CELSR2, TARDBP, SLC2A3, UBE2K, PPP2R5D, JARID2, ADNP2, PISD, DPYSL5, AP1G1, POR, GPR107, RNF214, CD55,
DIP2A, RIPOR3, F2RL1, CCDC25, RCC2, PCDH19, OSTM1, SV2B, NAP1L1, JAK1, LITAF, XBP1, SLC16A1, OTUD4, PKM, SLC7A5, AP3S2, ATP8B2, TCF7L2, FBXO11, SOCS1, MTMR3, ATXN3, NUTF2, TSPAN14,
SACS, SMIM13, TUSC2, SIL1, RIMOC1, TBC1D2B, MAPK14, RYBP, ARF1, ZNF586, FAU, UHMK1, REST, PBX1, GANAB, FANCI, CDC42SE2, ACVR2B, VPS36, ELAVL1, SRSF5, DMPK, VPS37B, POLR1F, GABRB3,
RANBP6, FYN, SPIN4, PDE4A, SMARCD2, ZHX3, NECTIN1, FIGNL1, MCM2, MRPL42, RPS6KA3, CYTH1, ZC3H7B, SLC23A2, TIMM13, MRS2, NFAT5, COL4A5, NEK3, TXNDC5, JAM3, TLCD5, CHD2, MMD, ZBTB34,
ZYX, MYADM, RTL10, BLTP3A, NRP2, NEDD8, SLC16A7, RAB35, MAPRE1, TYMS, ZNF70, ARPC5, METRNL, TMCC1, CDK18, TXLNG, TM9SF4, NAV2, PUDP, AXL, BNIP1, CBFB, ETS1, NGEF, PCDH11Y,
SNTB2, WNT5A, SPOCK2, RBFOX1, CHD1, RRAGC, SIK2, PYGO2, XPOT, TXLNA, YOD1, DIDO1, BASP1, GMEB1, IFRD1, SPRY4, FYRD1, JUP, TMEM230, AC009779.3, SH3PXD2B, KDM2A, MAP4, S1PR1, LRRC14,
SOX11, PPM1F, SPECC1L, MTHFD2, NPRL3, BRWD1, SIPA1L2, TBC1D2, EMG1, TFAP2C, DRAM1, FOXP4, AGPAT3, SMARCC1, DGKQ, MAP3K1, SLC25A29, DSP, NPLOC4, EPHA2, SOD2, CDK5R1, KLF13, AC110275.1, ZNF571,
RNASEL, STBD1, NUP43, SLC6A8, PURG, GPRC5A, VASH1, IDH1, GOSR2, MAP2K3, GNAS, XRCC5, FUBP1, ETNK1, MINDY2, IRF2BPL, POLDIP3, FOXM1, MUL1, EIF6, CDK16, UBE2O, ADAM22, SCD, SLC2A4,
EFNB2, SYNGR2, TMEM135, NFATC2, AFF4, CHMP6, UBC, FOXJ3, CDK6, COMMD7, SLC38A1, GRIA2, NOP58, LDB1, ANKS6, ACTN4, OTUD7B, PAGR1, GOLGA7, ABRAXAS2, ETF1, SETD5, TBC1D14, CDC42BPA, MITF,
PRNP, INTS7, ZDHHC3, AFG3L2, ZNF264, BLOC1S5-TXNDC5, VTI1B, TNFRSF11A, ANXA11, PFKL, FAM47E-STBD1, SPTLC1, KIF20A, CHRNA2, CAMKK2, PAFAH1B1, ARPIN-AP3S2, ZCCHC24, SRF, PCDH11X, STRN, RBBP4, PRKAB2, INPPL1, DHRS13,
SLC7A1, KCTD20, SLC39A14, CEMIP2, MAT2A, CLASP1, PNPLA3, NUP58, GTF3C4, ARID1A, AVL9, SMARCD1, POLR2H, KRT8, RDH5, GSTK1, RPS6KB1, SEPTIN8, ASF1B, TMBIM6, TSPAN8, BTN2A1, PSAP, ARSB, TNS3,
FOXK1, PMEPA1, REXO4, RAI14, PCSK9, ARRDC4, ARL8B, PTPRD, SLC6A9, ZIC5, SERPINB6, RRM2B, NTN1, GIGYF1, VANGL1, DCTD, SERF2, LRATD1, NUFIP2, RAD17, CRTC2, HPCAL1, TMEM181, LZTR1, ATF3,
PRR14L, TRIP13, NSMF, SH3GL1, SYNM, CADPS, TMEM248, TMEM8B, NOL4, CMIP, WWC2, CHTOP, EHD4, GOLM2, MAP4K3, FKTN, MIER3, MEX3A, DBNDD1, MED22, CCSAP, SRSF6, RBM6, CD276, MEF2D,
DESI2, RAPH1, GLCE, CANX, FLOT2, CSNK1D, PNPLA6, PELI2, ADH5, ADCY1, IRS2, TSPAN17, RSL24D1, AC012213.5, TOB2, KLF3, INAFM1, NEXMIF, FBXL2, APLP2, POLM, SHTN1, SGTB, IL24, MGME1,
RREB1, CCND3, TGFBR1, MEF2C, EIF4A2, RARG, ARRB1, ZBTB7A, DHX33, TNKS, WDR43, STK4, WDTC1, ZNF451, LONRF2, DHX35, USP22, GPATCH8, SCAMP5, SLC27A4, SERINC3, PDXK, FYTTD1, ASAP2, ATPAF1,
PRLR, API5, KCTD15, PI4K2B, PIK3R1, SP1, WBP1L, MKRN1, SIRAL2, HDAC3, EEF1AKMT2, FNTA, ACBD3, BSDC1, PTPN11, SAXO6, FOXRED2, HIPK2, LONRF1, CDS2, LRRC8D, FH, PTPRF, HNRNPH2, SLC25A44,
ZYG11B, NCAM1, CREBBP, SLC35E1, TTC14, GRB10, FMR1, SLC35B2, EPB41L2, MOCS2, KCNJ11, RHOB, CHMP3, ZNF783, UBR4, UCK1, AMOT, SNX33, UBR7, ZBTB10, KITLG, SRP9, TOR1A, HSP90AA1, ZFP91,
NRIP1, SOWAHC, AL591806.2, GRK3, PRMT2IP, VDAC1, SMPD3, AC005192.1, GID8, UQCRB, DBNL, STX3, KLF7, ARHGAP35, LUZP1, TPD52, CHAF1B, ARFGAP1, SLC66A1, SAP130, TMEM50A, GNB1, COL5A1, PGAP6, BCL9L,
AMD1, SPTLC2, RCAN1, ZBTB33, GMFB, MDM2, OAS2, IRF8, TRIM56, ERP29, LIPA, YBX3, IGFBP5, MTURN, USP37, TMEM184B, IPPK, PTDSS1, KPNA6, FOXL2, H2AX, SH3PXD2A, HOXA9, SOS2, PIP5K1C,
TAX1BP1, MCFD2, YWHAG, GSE1, IDH3A, SELENON, HIF1AN, S100A16, PTCH1, PDE3A, PCDH7, DPYSL3, LNPEP, TTC19, TMEM47, GALNT1, ZNF512B, KCNC4, TACO1, CCNY, NCALD, AL096711.2, PPWD1, SFXN5, SATB1,
ZNF253, PPM1L, GATD1, TMEM138, DERL1, CD69, SLC7A2, RNF169, TBX2, TJP1, ROCK1, USO1, DLST, LSP1, GNPDA1, GAN, STAT5B, FAM43A, EIF4G1, CNOT2, AGTRAP, MAFK, ICAM1, ST3GAL6, OSR2,
THAP11, ZBTB5, SLC25A10, LRATD2, KIAA0408, NECAP2, ARHGEF7, SPEN, PKP4, B4GALT2, APBB2, SLK, TGFBR3, ITSN1, SLITRK4, CLDN5, TBC1D9B, PLCL1, LARP4B, FOXO3, HNRNPC, F2R, VASP, ABL2, UBE2V1,
AMPD3, SH3BGRL, USP6NL, RND3, GRIPAP1, CXCL6, CCDC68, PRAG1, SEC16A, SNX19
